Organism: Mus musculus
Source: Gene Ontology annotations
Aspect: molecular function
Evidence codes: IBA biological aspect of ancestor; IEA electronic annotation; ISO sequence orthology; ISS sequence or structural similarity

Genes annotated directly (5):
- Ptrh1: enables, IEA; ISS (has input Peptidyl-tRNA; has output protein); ISS; IBA; 1 more
- Etf1 (eukaryotic translation termination factor 1): enables, IEA; ISO
- Ptrh2: enables, IEA; ISS; IBA; ISO
- Ptrhd1: enables, IEA; ISS
- Mrpl58 (mitochondrial ribosomal protein L58): enables, IEA; ISS; IBA; ISO

GO term: peptidyl-tRNA hydrolase activity
Catalysis of the reaction: an N-acyl-L-alpha-aminoacyl-tRNA + H2O = an N-acyl-L-amino acid + a tRNA + H+.
Identifier: GO:0004045
Synonyms: aminoacyl-tRNA hydrolase reaction
Parent terms: is a carboxylic ester hydrolase activity; is a catalytic activity, acting on a tRNA
